Disease: bilateral parasagittal parieto-occipital polymicrogyria
Species: Xenopus laevis
Database: Alliance of Genome Resources disease annotations
Description: A polymicrogyria that is characterized by bilateral malformation of cortical development, centered around the parasagittal and mesial aspects of the parietooccipital cortex and that has material basis in homozygous mutation in the FIG4 gene on chromosome 6q21.
Identifier: DOID:0080923
Synonyms: BTOP; Polymicrogyria, Bilateral Occipital; POLYMICROGYRIA, BILATERAL TEMPOROOCCIPITAL
Parent terms: is a autosomal recessive disease; is a polymicrogyria
Evidence codes: IEA electronic annotation

Associated genes (1):
- fig4.L (FIG4 phosphoinositide 5-phosphatase L homeolog): implicated via orthology, IEA based on FIG4 (Hsa)
